Pathway: apoptotic cell death pathway
Species: Homo sapiens
Database: Rat Genome Database Pathway Ontology annotations
Description: Apoptosis is a programmed cell death pathway that is characterized by particular morphological features such as membrane blebbing and DNA fragmentation. It can be intrinsic or extrinsic and involves the activation of caspases.
Identifier: PW:0000009
Parent terms: is a programmed cell death pathway
Child terms with annotated genes: intrinsic apoptotic pathway (28); extrinsic apoptotic pathway (91)
Evidence codes: IEA electronic annotation; ISO sequence orthology; TAS traceable author statement

Genes annotated directly (4):
- MFN2 (mitofusin 2): ISO PMID:26485208
- SNCA (synuclein alpha): ISO PMID:16837598
- CASP3 (caspase 3): IEA from KEGG; ISO PMID:10646526
- SMN1 (survival of motor neuron 1, telomeric): TAS PMID:11303798

Genes annotated directly: IEA from KEGG (83):
- BCL2L1 (BCL2 like 1)
- TNFRSF1A (TNF receptor superfamily member 1A)
- IL1A (interleukin 1 alpha)
- NTRK1 (neurotrophic receptor tyrosine kinase 1)
- BIRC2 (baculoviral IAP repeat containing 2)
- PRKACB (protein kinase cAMP-activated catalytic subunit beta)
- NFKBIA (NFKB inhibitor alpha)
- PPP3R1 (protein phosphatase 3 regulatory subunit B, alpha)
- TRADD (TNFRSF1A associated via death domain)
- FAS (Fas cell surface death receptor)
- NFKB1 (nuclear factor kappa B subunit 1)
- MAP3K14 (mitogen-activated protein kinase kinase kinase 14)
- RIPK1 (receptor interacting serine/threonine kinase 1)
- AKT2 (AKT serine/threonine kinase 2)
- CASP10 (caspase 10)
- IRAK1 (interleukin 1 receptor associated kinase 1)
- IL1B (interleukin 1 beta)
- FASLG (Fas ligand)
- ATM (ATM serine/threonine kinase)
- CAPN2 (calpain 2)
- PRKACG (protein kinase cAMP-activated catalytic subunit gamma)
- AIFM1 (apoptosis inducing factor mitochondria associated 1)
- IL3 (interleukin 3)
- PIK3R2 (phosphoinositide-3-kinase regulatory subunit 2)
- PIK3CD (phosphatidylinositol-4,5-bisphosphate 3-kinase catalytic subunit delta)
- CASP6 (caspase 6)
- AKT3 (AKT serine/threonine kinase 3)
- TP53 (tumor protein p53)
- TNFRSF10C (TNF receptor superfamily member 10c)
- CASP7 (caspase 7)
- IRAK3 (interleukin 1 receptor associated kinase 3)
- BAX (BCL2 associated X, apoptosis regulator)
- IRAK2 (interleukin 1 receptor associated kinase 2)
- CFLAR (CASP8 and FADD like apoptosis regulator)
- PRKAR2B (protein kinase cAMP-dependent type II regulatory subunit beta)
- CASP9 (caspase 9)
- PPP3R2 (protein phosphatase 3 regulatory subunit B, beta)
- PRKACA (protein kinase cAMP-activated catalytic subunit alpha)
- PIK3R1 (phosphoinositide-3-kinase regulatory subunit 1)
- PIK3CG (phosphatidylinositol-4,5-bisphosphate 3-kinase catalytic subunit gamma)
- FADD (Fas associated via death domain)
- PPP3CB (protein phosphatase 3 catalytic subunit beta)
- ENDOG (endonuclease G)
- CASP8 (caspase 8)
- TRAF2 (TNF receptor associated factor 2)
- CHUK (component of inhibitor of nuclear factor kappa B kinase complex)
- PRKX (protein kinase cAMP-dependent X-linked catalytic subunit)
- IL3RA (interleukin 3 receptor subunit alpha)
- DFFA (DNA fragmentation factor subunit alpha)
- PIK3CA (phosphatidylinositol-4,5-bisphosphate 3-kinase catalytic subunit alpha)
- CYCS (cytochrome c, somatic)
- TNFRSF10D (TNF receptor superfamily member 10d)
- TNFRSF10A (TNF receptor superfamily member 10a)
- IKBKB (inhibitor of nuclear factor kappa B kinase subunit beta)
- XIAP (X-linked inhibitor of apoptosis)
- PRKAR2A (protein kinase cAMP-dependent type II regulatory subunit alpha)
- PPP3CC (protein phosphatase 3 catalytic subunit gamma)
- AKT1 (AKT serine/threonine kinase 1)
- BCL2 (BCL2 apoptosis regulator)
- TNFRSF10B (TNF receptor superfamily member 10b)
- BID (BH3 interacting domain death agonist)
- RELA (RELA proto-oncogene, NF-kB subunit)
- BAD (BCL2 associated agonist of cell death)
- APAF1 (apoptotic peptidase activating factor 1)
- BIRC3 (baculoviral IAP repeat containing 3)
- CHP2 (calcineurin like EF-hand protein 2)
- PPP3CA (protein phosphatase 3 catalytic subunit alpha)
- PIK3CB (phosphatidylinositol-4,5-bisphosphate 3-kinase catalytic subunit beta)
- NGF (nerve growth factor)
- IL1RAP (interleukin 1 receptor accessory protein)
- DFFB (DNA fragmentation factor subunit beta)
- MYD88 (MYD88 innate immune signal transduction adaptor)
- TNF (tumor necrosis factor)
- CAPN1 (calpain 1)
- PIK3R5 (phosphoinositide-3-kinase regulatory subunit 5)
- PIK3R3 (phosphoinositide-3-kinase regulatory subunit 3)
- IRAK4 (interleukin 1 receptor associated kinase 4)
- PRKAR1A (protein kinase cAMP-dependent type I regulatory subunit alpha)
- TNFSF10 (TNF superfamily member 10)
- PRKAR1B (protein kinase cAMP-dependent type I regulatory subunit beta)
- IL1R1 (interleukin 1 receptor type 1)
- IKBKG (inhibitor of nuclear factor kappa B kinase regulatory subunit gamma)
- CSF2RB (colony stimulating factor 2 receptor subunit beta)

Further genes annotated to more specific terms (74):
- RFFL (ring finger and FYVE like domain containing E3 ubiquitin protein ligase)
- MADD (MAP kinase activating death domain)
- SMPD1 (sphingomyelin phosphodiesterase 1)
- MAP3K1 (mitogen-activated protein kinase kinase kinase 1)
- MAP4K4 (mitogen-activated protein kinase kinase kinase kinase 4)
- MAP2K3 (mitogen-activated protein kinase kinase 3)
- PDPK1 (3-phosphoinositide dependent protein kinase 1)
- MAP3K7 (mitogen-activated protein kinase kinase kinase 7)
- PRKCZ (protein kinase C zeta)
- TNIK (TRAF2 and NCK interacting kinase)
- CLTC (clathrin heavy chain)
- MAPK1 (mitogen-activated protein kinase 1)
- PRKCI (protein kinase C iota)
- MAP4K3 (mitogen-activated protein kinase kinase kinase kinase 3)
- BCL2L10 (BCL2 like 10)
- CYLD (CYLD lysine 63 deubiquitinase)
- MAPK10 (mitogen-activated protein kinase 10)
- BAK1 (BCL2 antagonist/killer 1)
- NSMAF (neutral sphingomyelinase activation associated factor)
- MAP3K3 (mitogen-activated protein kinase kinase kinase 3)
- MAP2K6 (mitogen-activated protein kinase kinase 6)
- MAP4K2 (mitogen-activated protein kinase kinase kinase kinase 2)
- BCL2L2 (BCL2 like 2)
- MAPK11 (mitogen-activated protein kinase 11)
- ITCH (itchy E3 ubiquitin protein ligase)
- SYK (spleen associated tyrosine kinase)
- RBCK1 (RANBP2-type and C3HC4-type zinc finger containing 1)
- PMAIP1 (phorbol-12-myristate-13-acetate-induced protein 1)
- HTRA2 (HtrA serine peptidase 2)
- TXN (thioredoxin)
- TAB3 (TGF-beta activated kinase 1 (MAP3K7) binding protein 3)
- FAIM2 (Fas apoptotic inhibitory molecule 2)
- SHARPIN (SHANK associated RH domain interactor)
- BBC3 (BCL2 binding component 3)
- MAPK14 (mitogen-activated protein kinase 14)
- TAB2 (TGF-beta activated kinase 1 (MAP3K7) binding protein 2)
- RNF31 (ring finger protein 31)
- RACK1 (receptor for activated C kinase 1)
- MAPK9 (mitogen-activated protein kinase 9)
- SMPD2 (sphingomyelin phosphodiesterase 2)
- NRK (Nik related kinase)
- MCL1 (MCL1 apoptosis regulator, BCL2 family member)
- BCL2L11 (BCL2 like 11)
- BAG4 (BAG cochaperone 4)
- BOK (BCL2 family apoptosis regulator BOK)
- MAPK8 (mitogen-activated protein kinase 8)
- TNFAIP3 (TNF alpha induced protein 3)
- DAP3 (death associated protein 3)
- CAV1 (caveolin 1)
- BNIP3 (BCL2 interacting protein 3)
- BNIP3L (BCL2 interacting protein 3 like)
- RNF11 (ring finger protein 11)
- MAP4K5 (mitogen-activated protein kinase kinase kinase kinase 5)
- BTK (Bruton tyrosine kinase)
- TNFRSF1B (TNF receptor superfamily member 1B)
- SQSTM1 (sequestosome 1)
- ADAM17 (ADAM metallopeptidase domain 17)
- BNIP1 (BCL2 interacting protein 1)
- HRK (harakiri, BCL2 interacting protein)
- TAB1 (TGF-beta activated kinase 1 (MAP3K7) binding protein 1)
- RFC1 (replication factor C subunit 1)
- STAT1 (signal transducer and activator of transcription 1)
- TRAF1 (TNF receptor associated factor 1)
- BCL2A1 (BCL2 related protein A1)
- BIK (BCL2 interacting killer)
- EZR (ezrin)
- MAPK3 (mitogen-activated protein kinase 3)
- MAP2K4 (mitogen-activated protein kinase kinase 4)
- MAP2K7 (mitogen-activated protein kinase kinase 7)
- BMF (Bcl2 modifying factor)
- TAX1BP1 (Tax1 binding protein 1)
- SRC (SRC proto-oncogene, non-receptor tyrosine kinase)
- TRAF5 (TNF receptor associated factor 5)
- MAP3K5 (mitogen-activated protein kinase kinase kinase 5)
